DPYSL3
Homo sapiens, Enrichr library BioPlex 2017

Set type: proteins that physically interact with the named protein or belong to its complex
Resource: http://bioplex.hms.harvard.edu/

Genes (14):
ARMC1, CDCA8, CRMP1, DGUOK, DNAAF2, DPYS, DPYSL2, DPYSL4, DPYSL5, HAX1, KIZ, NUFIP1, PRDM1, RRP7A
